Transcription factor: FOXD1 (forkhead box D1)
Species: Homo sapiens
Database: ChEA3 tissue library, prostate
Content: genes co-expressed with the factor in samples of this tissue

Co-expressed genes (300):
TMEFF1, MELTF, TOR4A, NKX2-8, HPCAL1, UCHL1, SLC39A1, TRNP1, PRDM13, CHRNB1, LY6K, CDKN2A, RHOF, LHX1, TUBB6, FAM167A, PHF19, SLC75A1, EFHD2, CALB2, ARPC1B, ETV5, C8orf58, SEMA4B, UPP1,
ITPKA, PKM, TNIP2, MAFG, PLAAT1, MLNR, NAGS, KIRREL2, LMNB2, ZIC1, NKX2-4, BARHL2, TWIST2, SLC35G2, MMP17, MGAT5B, BCAN, FGFR4, SBK3, CAVIN1, PLEKHG4, C19orf33, NKX2-1, DPP9, DCAF15,
AGPAT2, SLC4A2, AMOTL2, ARL6IP6, PDLIM2, PNMA2, SMOX, FLII, LBX2, KIFC3, EIF6, KIRREL1, CDCA4, AC009238.8, FDPS, HMGA1, SHISA7, ANKRD33B, IL11, CKS1B, WDR1, B4GALNT1, RP1-186E20.1, MYBL1, RP11-686D22.3,
DONSON, MST1R, HGS, LRFN4, RAB34, SHC1, MARCHF4, KCNK15, RTN4R, AC007325.2, FMNL1, FAM24B, PFKP, AKR1E2, RUSC2, MCM5, CTBP2P4, TRIP13, MED15, NELFB, ZIC4, MYEOV, MTCL1, XXBAC-B444P24.10, AIFM2,
MGAT2, IQGAP3, AKR1B1, ASPNAT, UHRF1, PFN1, G6PD, MCIDAS, MSH2, IGFBPL1, ENTREP3, LOXL2, LRRC61, C5orf34, RP11-5P18.10, RGS19, ADCY3, HOXA3, EIF5A, DHX37, UBASH3B, LHB, SH3KBP1, GIPC1, CARM1,
NIBAN2, FADD, ALDOA, KIF3C, PROSER2, SYDE1, RPS6KA4, PCBP1, ABHD15, AXL, TPGS2, PITX3, AURKB, RP11-40F6.1, TOX2, ADD2, TRPC1, PDE4DIPP1, RFLNB, CEP72, TMUB1, TSPAN4, SLC35F3, LRRC20, CYP26B1,
RP11-736N17.11, MCUB, PLPPR3, PYGL, FAM50B, GTF2H4, PVR, KRT8P18, PRTFDC1, NRM, PCDHB6, AIFM3, HOXB9, MSLNL, SNX8, PALM2AKAP2, PPP1R35, RBM42, ADORA1, SMYD5, CERS2, PLOD3, NKD2, CBARP, FJX1,
CHRFAM7A, PDE4A, C11orf68, CTDNEP1, DHCR7, CT83, SLC16A3, MAPK7, MVD, COCH, CTSLP1, PKMYT1, TCF3, BCL9L, NFKB2, TOMM40, TTC7A, PPP1R26, PLIN3, POLRMT, GKN2, NELFA, PPM1G, FAHD2B, FOXE1,
BTG4, FZD2, PSMD4, TAP2, AC009237.17, AC009238.7, KCNJ5-AS1, SCRN1, MB21D2, MGAT4B, IL12A, HMSD, DPY19L1, ATP10A, NCEH1, AMFR, TUBB3, NCLN, RFWD3, RUSC1, ACTG1P11, ACTG1P2, E2F4, RAVER1, LLGL1,
MT1E, WDR18, CCNJL, FANCA, GTPBP2, MGLL, INF2, WDR62, ANKRD9, FANCG, VAT1, RIOX1, TP53I13, IKBKGP1, ZNF574, MTX1, SACK1G, TPM3, TNFSF9, CERCAM, CIZ1, BDNF, OSMR, FBXL19, PLOD2,
NOC4L, CD70, SLC16A13, TPD52L2, GAREM2, ACTN4, DPY19L2P3, GNA12, ARHGEF2, ICAM1, JTB, VIM, CCDC71L, SH2D5, ANXA2R, LRWD1, YBX2P1, SLC2A6, GPRIN1, PPP1R18, MOGS, TMEM256-PLSCR3, RRP1B, GRAMD1B, THAP11,
DUS3L, KRTAP2-3, HDGF, CARD19, RELL2, MT1L, CRIM1, KLHL5, CTC-360G5.8, LHFPL4, DAPK3, ACTB, MISP, TACC3, KCNQ3, MAF1, TEKTIP1, RNF212, WDR54, RHEBL1, PPP1R14BP2, PGBD1, DLX4, CTBP2P6, SHKBP1
